Relations of Homo sapiens MTFMT in MSigDB transcription factor motif sets, through Pathway Commons

MTFMT has its expression controlled by NRF1; SP1.